Organism: Homo sapiens
Source: Harmonizome dataset Pathway Commons Protein-Protein Interactions
Set type: interacting protein
Association: protein-protein associations from low-throughput or high-throughput protein-protein interaction data
Measurement: association by data aggregation

Genes (1579):
FBXO6, HSPA8, EMD, GFPT2, RNF130, NAMPT, COPG2, ALDH1B1, YWHAQ, MAPK1, PSMD6, ALB, MIF, EIF4A3, NIPBL, SND1, GABARAPL2, SCAMP3, ATP5ME, KRT14, KRT1, NCSTN, PKM, CCNB1, VAPA,
SLC3A2, PRPF6, MED4, BAZ1A, RPS3, RNH1, UBN1, YLPM1, PSMA2, CYCS, CLNS1A, SCRIB, ATP5F1B, MAP4, ATP2B1, LRPPRC, DAP3, HSP90AA1, NUP210, UTP18, PFN1, SQSTM1, BYSL, PPP2CA, HMGB2,
TRAPPC3, NAT10, ANXA7, MAP1B, CAPN1, ARF5, NDUFS1, YWHAE, RPL10, TGM2, PGK1, XPO4, ILF3, MYO1E, BUB1, SSUH2, DARS1, ATXN10, PRR4, PRKCD, ABCD1, F8, TAGLN2, PSMC1, TAF15,
CLINT1, NOP56, TTN, RANBP2, TPR, UMPS, IQCB1, PPIA, FYCO1, RPS9, GFAP, TPP1, SLC1A5, SRP72, SFPQ, MRPS23, ATP4A, COMT, RPL36, NDUFV2, LARP1, POFUT2, CTNNA1, PCNA, PRCC,
LGALS3BP, GPI, NAPG, HNRNPH1, PRKAR2A, CDC23, SLC25A24, PLS3, TUBGCP3, HBG2, SRRM2, CHD8, SRSF7, STXBP3, DCAF11, GNB1, KRT19, HSPA5, H3-4, ATP2A1, AGPAT2, PSMD3, FEN1, NOMO1, PSMD1,
DOCK5, HSPA9, HNRNPH3, LAP3, DYNC1LI2, SENP3, CSE1L, USP15, QKI, KLC1, KLHL12, FERMT3, RPL23, DHCR7, DIMT1, MYO18A, ETV6, PRDX2, UBL4A, IDH1, GSDME, TTLL12, GPT2, ALDH2, PSMA1,
DYNC1H1, RPS28, TANC2, CLIC5, NUCLEOLIN, ACTA2, HSPH1, SFXN3, TUBA1C, FUBP3, CLTA, EPB41, GNAI2, PUM1, NUDT21, ARF4, SUGT1, CAPG, PIK3R2, EIF2D, GCN1, KDM3A, MAP1A, BOLA2, ILK,
RCN1, HDLBP, SEH1L, UBAP2L, STRAP, SSR4, FKBP8, ABRAXAS1, GTF2B, CNOT12, PSMD14, PFKM, NSUN2, MYBBP1A, PDIA6, IKBIP, PSMD11, STXBP2, HNRNPM, CAMK2D, ECHS1, VPS51, RPS6KB2, WDR48, XPNPEP3,
MARK2, PDCD6IP, SUPT5H, RFC2, RPL38, USP7, NANS, ANLN, SFXN4, RPS15A, YES1, ROCK2, H2AZ2, DDB1, AP3B1, HSPA4L, DHX30, RAN, KRT24, GSTP1, MVP, KIF3A, RPS5, IGF2BP3, HNRNPA1,
LPCAT1, RPL22, EPN1, NUP188, NACC1, PSMA5, CORO7, ARID1A, PRRC2C, GNA12, NUP107, NDUFA5, AASDHPPT, BUB1B, DNAJB1, SMC4, PSMD7, G6PD, NIPSNAP2, ATP6V1B2, IRS4, XRCC6, EIF3L, PCNT, CKB,
NRDC, SNRPD3, RTCB, C18orf32, DAB2, LARS1, ORC2, TRRAP, SUB1, SNRPA, PRPF19, RPS6KA1, RPA2, NAP1L1, AARS1, SLC7A5, CLPX, STK4, SAFB, MYL12B, ASNS, HNRNPCL1, SYNCRIP, HNRNPF, SNRNP70,
CLTC, PDXK, CDKN2AIP, UPF1, HSPB1, RPS6, MAD1L1, SLC25A12, SPTBN1, CDK1, THOC6, NUP205, CSDE1, DDX39A, UGGT2, DDX6, MDN1, RAD50, CLIC1, CHD1L, SUMO1, POLD1, SLC25A6, ESD, HSPG2,
CCT8, M6PR, SCFD2, DCTN2, RPS4X, RBM14, SUMO2, CAND1, RPL10A, BAG6, EXOSC10, VPS33B, NHP2, PELO, PFAS, CKAP5, NUF2, EEF2, MRPS6, CUL3, CPAP, TRIM28, SF3B1, USP14, GRK3,
DECR1, THAP1, DOCK8, TOP1, HSP90AB1, PLOD3, GFPT1, EIF3B, KRT31, CSNK1A1L, AGPAT5, PDHB, VTA1, NRBF2, MDH2, C1QBP, NAPA, IPO7, DENND3, PA2G4, ACTC1, DYNC1LI1, ATP1A4, CLGN, USP19,
RPL18, ABCF1, ARHGEF7, INTS3, PRMT5, CHEK1, ATP2B3, MRPS14, SUN2, NIPSNAP1, KDM1A, CSNK2A2, SNRPF, EIF2B4, PRDX3, LONP1, DOK1, UBA52, HAUS7, KCNH2, SSBP1, SNAP29, KRT76, SRSF10, ATP5PO,
CNBP, UBL5, SYMPK, SRP54, UNC45A, INTS6, NARS1, MED16, EIF6, PRDX5, DDX20, TAF5L, RPL23A, RCBTB1, MYH9, ANP32B, EIF4A1, FANCI, YBX1, ZW10, HSPA4, HMGA1, DLST, DHX15, RPS6KA2,
UBE2N, DNM3, GALE, NUP88, CARD10, LMO7, BRD8, ATP1A1, VIM, HSPA7, CNOT3, KEAP1, ELF2, ACOT13, APOBEC3C, POLR3D, EIF3A, IMMT, CIZ1, SNX2, COPE, TMEM160, SMARCD1, TUBB2A, PPP1CC,
CSTB, NECAP2, EPS15L1, AP2A2, PRKAG1, RBM12B, PYCR1, DNAJA2, MYO15B, CDK9, IMPDH2, AIFM1, PGAM5, PFKP, ARHGAP4, DOCK7, ETFA, VARS1, SFI1, MCCC2, RPN1, PBDC1, BLVRB, UBXN1, INPPL1,
HLTF, HBG1, CYFIP2, NDUFA2, PPP2R1A, RPL6, RASSF5, COPB2, KRT10, AFDN, EMG1, SCAF8, CHD4, BID, SLC25A13, SNRPG, RAB11B, MBNL1, EIF4B, TRUB1, ACTR3, DDX41, HK2, BCLAF1, SLC25A5,
RBM39, RPL11, SNX12, RBBP5, CCT4, RPL30, UBC, UCK2, TMPO, DPYSL2, CORO1B, PLEC, AGO1, PFKL, PPFIA1, ARF6, FEM1C, RPL32, RNF32-DT, PSMC6, RPS24, RACK1, UBE2NL, PPP1CA, ACTG2,
PPIL4, ANKFY1, SLC16A1, NEDD8, HUWE1, PTBP3, HERC2, SNAP23, CDC20, ACTBL2, GRB2, CCT3, PSME3, CLTB, RBMX, CHCHD3, AKAP8, SPTAN1, FLNC, COXFA4, RPL27A, SRRT, AKR7A2, ZNF638, AFG2A,
PHF5A, BAG4, SNRPA1, ACTN4, PABPC4, DDX19B, RPL29, RXRB, SMARCE1, CRKL, MCM7, EXOSC2, DTYMK, CSTF3, DNAJA1, SERPINH1, NIBAN2, BCAS2, OGDH, NF1, BRD4, SMAP2, DDX39B, CNOT11, PTBP1,
ITGB2, NRG1, H1-5, KRT9, SEC24B, MOGS, PES1, DSG1, CACYBP, CLTCL1, AP2S1, AP2M1, UHRF1, TARS1, COPS5, MYH10, DNAJC9, CYFIP1, CLASP1, GEMIN4, DDX3X, GNAO1, HSD17B10, CBL, GULP1,
CAP1, MSI2, HDAC2, MCM4, HNRNPL, HNRNPA3, MAP2K4, DDX5, RRP1, TRA2A, PSMB1, DHX16, APRT, MRTO4, TIPIN, DGAT2L7P, SAFB2, ARAP1, USP10, CUL4B, EIF2S1, STX4, LSM3, ATAD1, LDHB,
EIF3D, IGF2BP1, ATL3, TNPO1, JUP, RBBP6, ACTG1, SLC25A3, ACTN3, NME1, PIN1, NDUFS3, ADK, LUC7L2, SLC25A1, APEH, CANX, PSMD9, ACTB, LTV1, NDC80, EIF3E, DDB2, ECT2, KRT16,
MCMBP, RBM22, EEF1A2, EPB41L3, DDX42, DHX9, BABAM2, UQCRC2, DCAF1, RPS10, RPS23, UBE2M, FLOT2, LGALS1, DNAJC10, FASN, DHX8, DDX18, RAB7A, RPL13A, LIMS1, KIF2C, LRBA, ALDH9A1, UCHL5,
SPEN, ADAMTSL4, RPL13, GFUS, SH3BP1, ANAPC1, HDAC1, PCBP1, EXOC2, PRKACB, PURA, RBM15, LAS1L, PSMG2, ATG4A, RAB1A, PPME1, RPS27, ITGAV, PEF1, BABAM1, KCTD12, INTS1, GANAB, TCEAL1,
MIMS1, CPSF2, RPL26, PRKCB, YTHDF2, NBN, MED12, ANXA11, RBM17, EXOC5, GMDS, UBE3C, TWF1, TNRC6B, RAB10, SERBP1, EHD4, TUBA3C, TRIP13, ATG3, DSP, DBN1, CAPZA1, DEPDC7, PPP2CB,
IQGAP2, APOBEC3B, AHNAK, WDR18, ZCCHC8, GARS1, ATP1A2, FBL, NUP98, RPL18A, TALDO1, PSMA3, LMNA, GABARAP, ENO2, ITSN2, LSM12, SRPRA, CDC16, SEC22B, HSP90AA2P, ACTR1A, DNM2, KRT18, ACTR2,
EPS8L2, RBM7, CPT1A, HNRNPR, CIRBP, PHGDH, AKAP1, STAG2, RPA1, SNRPD1, HIC2, GEMIN6, EIF5B, KHSRP, STAB1, PTBP2, RPL28, NELFB, PDCD6, AKR1C1, ALYREF, SLIRP, SET, RPS17, LYPLA2,
MAP1LC3A, CHMP4B, SRSF2, PSMD12, DCAF5, CAPZB, EIF3F, XRN2, NAA15, HIP1, CBX3, RNPS1, NOP58, CARS1, CAPNS1, TBL1XR1, STK24, HSPD1, EIF3C, CAD, RCOR1, AGO3, SF3A2, PSMB5, NSMAF,
TUBAL3, MCM5, RAE1, ATAD3A, PRKDC, RPS7, YWHAB, ITGA5, ERCC1, GNAT3, TFRC, SRP9, MRPS22, SF3A3, MTREX, TUBB6, EIF4E, SDHA, VPS4B, DNM1, HSPA12A, CAT, ADNP, ACO2, ATAD3C,
SEC31A, RAVER1, ARF1, SREK1, RRM1, FLNB, PRPF39, ZBTB7C, MRPS28, RCC1, RPL17, HADHB, STRBP, HNRNPDL, WRNIP1, FLNA, TPM3, HBE1, RAP1B, STIP1, RTRAF, TRIM21, BTAF1, SEC61B, ELAVL1,
SEPTIN9, NUDC, EPRS1, TGM3, RPS21, RIF1, STON2, UBE2S, YWHAH, NCKAP1L, ATP6V1H, CD2AP, TRAP1, TK1, ST13, LASP1, IDH3A, TFG, UBA1, MYL4, VPS35, DCAF17, IPO8, HSPA1L, MTHFD1L,
CSNK2A1, RPL35, G3BP1, HBA2, RBM3, GPS2, ZYX, RPL21, SEPTIN11, TIMM50, ZC3HC1, MTA3, HP1BP3, SMC1A, CAPRIN1, ABRAXAS2, YARS1, PSMG1, SUPT16H, CCT2, GRK2, WASHC5, RBM15B, IKBKB, SNU13,
TUBB8, HIP1R, ALDH18A1, CHMP2A, PSMD5, CYRIB, ACTL6A, GTPBP1, PRKAA2, HSPA1B, NQO1, SMC3, ENAH, HELLS, PPM1D, SNRPB, TECR, RFX1, GTF3C5, IST1, NSF, ARFIP1, HNRNPA2B1, ANKRD17, NEK1,
PTPN11, LENG9, CPSF7, PPA2, RFC4, DDX47, GLRX3, GNAL, NEK9, CELF2, TUBB1, SDCBP, KRT77, ILF2, STMN1, SF1, KIF5A, ATP2B4, RPS3A, XPOT, HNRNPH2, SRSF3, NCOR1, VPS26A, SAR1B,
RBMXL2, EEF1A1, HBS1L, TNKS, EIF4A2, TUBB4A, RNPEP, EIF4G2, PPIH, PSMC2, KIF5C, BAG2, FHOD1, MYO1F, ATXN2L, EPPK1, SNAPC4, SRP14, ETF1, FAF2, PTPN23, EIF2S3, TUBB, SHC1, MPP2,
H1-2, DNM1L, FUS, POLR1C, RPLP0, ABCF3, RAD18, PSMC5, KIF11, ESYT1, ELMO2, GNB3, PRPF4, RANGAP1, PARK7, SMARCB1, KIF21A, TBC1D15, SMCHD1, ELOC, PSMA6, KPNB1, SCYL2, SNRPD2, RSL1D1,
MTAP, MTA2, UBR4, RPL4, PDAP1, NACA, H2BC13, SF3B2, RPL7, FSCN1, GOLGA7, UBE2L3, VPS36, SHMT1, TOP2A, LRRC47, SQOR, PARVB, DMAP1, OLA1, VCL, TKT, SNRPC, ANAPC2, EIF5A2,
H1-10, YEATS4, MSH2, PLS1, TCP1, KPNA2, SMARCA5, MAP1S, RPS25, ATP2A3, ARL2, ERLIN1, IARS1, SARS1, MRPL43, MPP1, VCP, AHCY, SCAP, AMBRA1, XPO1, U2AF2, DNAJC7, PRPF8, CWC15,
EWSR1, SMC2, RBM12, ERH, ARGLU1, OTULINL, DDX17, TUBB4B, PCMT1, KIF5B, DAZAP1, HLA-B, CDC37, RFX5, CTPS1, CORO1C, TRMT1L, NCAPD2, EFTUD2, ZWILCH, RB1, SCYL1, FAM91A1, ARPC4, ALDH3A2,
ERGIC3, FLG, CSNK2B, OGDHL, KRT13, PSMA4, OXSR1, EIF4H, XPO5, TIAL1, KRT5, CHERP, TCEAL4, VASP, AP2A1, GNAI3, MAPRE1, CCT7, STOM, CAPN2, HNRNPAB, LTA4H, RPTN, KIDINS220, PPP1CB,
YAE1, SNX3, RPSA, DLAT, PTGES3, ZNF326, RANBP1, PAK4, EIF5A, IGF2R, IQGAP1, ATP2A2, PSMC4, CPSF3, NIBAN1, FKBP4, MARS1, ELP1, MELK, GOLGB1, ECPAS, NDUFA9, AFG3L2, AIMP1, CUL4A,
ZNF16, MMP2, MYL6, ILKAP, MICU1, NTPCR, RAC2, RPS6KA4, SAR1A, MED12L, ERLIN2, RACGAP1, EDC4, PRKAA1, RUVBL1, MAGEE2, HIRA, XRCC5, STAT5B, DIAPH1, SCCPDH, GDI2, HNRNPC, SLC2A1, LANCL1,
TUBA4A, VPS4A, TUBGCP4, MYCBP2, KANK2, MRPS34, BROX, ORC3, SRSF1, NFKB1, TLN2, NSUN5, BRD7, H2BC21, GLUD1, GRWD1, PSMB3, KHDRBS1, MAP7D1, RAP2B, FLOT1, DIS3, TARDBP, ITPK1, INTS8,
ATG7, ZMPSTE24, NPM1, KRT6A, EEF1E1, WDTC1, H1-4, POLR3E, SNRPE, RPS16, SRSF9, YWHAZ, GNA13, KNL1, CLIC2, KARS1, EEF1B2, FOXK2, RPS20, PRKCI, GSTK1, ALDH1L2, LDHA, IGHG1, CARM1,
IKBKE, AURKB, SYK, RPL15, CUL2, GTF2I, RCC2, MAP7, SSB, GNAS, PHB1, RARS1, USP24, COLGALT1, HNRNPD, PRPF3, SHMT2, MEMO1, SRSF4, FAR1, RNF17, CNOT1, CDC5L, HACD3, RFC5,
IKBKG, LCP1, PRPF38B, FOXK1, PNN, DNMT1, ANAPC7, IDI1, LMNB1, PSMD13, FANCD2, KRT27, CDC27, HNRNPU, GATAD2A, WARS1, HLA-C, KTN1, EHMT1, CCT6A, MAT2A, SEC23A, SUMO3, PARP1, PPAT,
IPO9, SF3A1, U2AF1, E2F1, ATP5F1C, RBBP7, TPX2, PRKAG2, SLC25A11, PARVA, HNRNPUL2, PSTPIP2, ACTN1, IPO4, PRP4K, SF3B3, NCAPH, ENO1, PDLIM5, PYCR2, ATG4B, ARHGEF1, PI4KA, ACACA, PLK1,
MRE11, RBM4, CNN2, NUP93, FLG2, PKN2, CCAR1, ATP6V1A, ACLY, RPL24, BZW2, SETX, EXOC4, SEPTIN7, GART, SSRP1, CNOT10, BZW1, ANXA1, HEATR3, EIF3I, IDH2, GSTO1, KIF4A, TIA1,
KANSL1, RAC1, UIMC1, EIF3H, LMAN2, PSMB6, ALDH7A1, RUVBL2, MTHFD1, KRT71, PPIL1, FUBP1, ARHGEF2, TNPO2, MOV10, USO1, SIPA1, RPS19, ITGB1, PDCD10, HADHA, FARSB, TXN, ARCN1, CYRIA,
RPL19, GP1BB, RPS26, TFAM, UBA5, U2SURP, HMGB1, GGH, TUFM, MATR3, STAT3, OAT, DLD, TTC9C, SEC23B, GAR1, MYO1B, PABPC3, RPLP2, SEC24C, EBNA1BP2, TRIM41, NFKB2, RPS8, MRPL13,
EXOC7, CSNK1A1, PRPS2, MCM3, LRWD1, PDLIM7, DRG1, EIF3G, NONO, DDOST, LRRC40, ACAT1, AP2B1, ESYT2, SEPTIN2, CARD9, MRPL19, CCDC6, CHTOP, MAP1LC3B, CTPS2, SMARCAD1, HSP90AB2P, SMARCC2, NUP155,
HSPA6, GALK1, PUF60, KYAT3, LPCAT2, RPS11, H2AC1, PRDX1, NUDT1, ANXA2, PRMT1, VPS28, LRRC1, RASSF1, PSMD2, PPA1, TLN1, DCAF4, KRT2, TOMM34, PLIN3, PAFAH1B3, BRD2, PAICS, FN1,
CKAP4, TUBB3, SAMHD1, HNRNPUL1, CHI3L1, ERAL1, EIF5, EIF4G1, H2BC11, DHCR24, RPS14, CUL1, GTF3C2, EFHD2, ALAD, RSU1, DDX21, RPL31, TRIP12, VDAC2, CPNE1, PPID, PDCD5, MSN, SART1,
COPA, SERPINB8, HNRNPK, PLRG1, RPS2, WDR77, HNRNPA0, AGFG1, ITGA4, MSH6, ARPC3, FAU, LRRC8C, GLO1, TCERG1, ATP1A3, YBX3, DDA1, HSP90AA4P, EIF4G3, CYP2C8, SRRM1, OPLAH, THOC2, SEC63,
DYNC1I2, ACP1, CFL1, HAT1, YWHAG, RPS13, PNP, RPL14, POLR2C, HARS1, FERMT1, KRT75, PDHA1, SRI, SIRT7, MAP2K7, SIN3A, AIMP2, TSG101, NCAPG, RPS18, PLAA, SRM, SNW1, MCM6,
PRKACA, MRPL53, CUL9, UPF2, IPO5, SUMO4, CTNND1, RPL5, GTPBP4, KRT78, FDFT1, WDR33, TNFAIP2, CDK2, UBA7, SEC61A1, TMOD3, EIF3K, NCBP1, RPL12, PRKAB2, RAB5C, FAF1, PELP1, SCML2,
SMN2, TUBGCP2, DDX19A, H2BC12L, PRDX6, ABCE1, PSMC3, SRPX, ADSL, S100A9, SNRNP40, GAPDH, EEF1D, CSTA, XRCC4, PRKAB1, MACROH2A1, CPSF6, ALDOA, RPS15, EHD1, EEF1G, AP1B1, LRRC59, ERCC6L,
SMARCC1, TIMM23, PPP2R2A, PICALM, IQSEC1, SRSF6, COPG1, RPLP1, AGO2, TCEAL2, EPS15, PLOD1, ACOT8, PAFAH1B2, RBM45, SDHB, SMARCA4, CCT5, BMP2K, COPB1, CDC73, KRT8, PPT1, RPL3, USP11,
RAB35, PPM1G, HSPE1, VDAC1, PCM1, IGF2BP2, WDR36, VPS33A, BEND5, SART3, SNRNP200, PCBP2, COASY, ATP2B2, MCM2, SHROOM3, RPS6KA3, QARS, MACF1, THRAP3, DDX1, PABPC1, STK3, PTK2B, NUP214,
FBXO38, XPO7, BUB3, ACTN2, VCAM1, AHSA1, PSMB2, DIDO1, HSP90B1, RFC3, RALY, CBR1, RPL7A, USP39, ZNF207, NCOA5, SURF4, MRPS11, PHB2, ATP5F1A, FEM1A, SRP68, RPL8, TUBG1, TYMS,
HSP90AB4P, RBBP4, AMPD1, BRCC3

Set: GMPS
guanine monphosphate synthase. In the de novo synthesis of purine nucleotides, IMP is the branch point metabolite at which point the pathway diverges to the synthesis of either guanine or adenine nucleotides. In the guanine nucleotide pathway, there are 2 enzymes involved in converting IMP to GMP, namely IMP dehydrogenase (IMPD1), which catalyzes the oxidation of IMP to XMP, and GMP synthetase, which catalyzes the amination of XMP to GMP. [provided by RefSeq, Jul 2008] (NCBI Entrez Gene Database, 8833)
Link: http://www.ncbi.nlm.nih.gov/gene/8833
